Organism: Homo sapiens
Source: miEAA, GO Annotations indirect mature

microRNAs (3):
hsa-miR-26b-5p hsa-miR-33a-5p hsa-miR-300

microRNA set: columnar/cuboidal epithelial cell development (GO:0002066)
